Organism: Rattus norvegicus
Source: SMPDB, Enrichment Map gene sets
Note: members projected from human orthologs

Genes (1):
- Ace (angiotensin I converting enzyme)

Pathway: Quinapril Metabolism Pathway
Identifier: SMP0000596
